bacterial-type flagellum basal body
Homo sapiens, Harmonizome dataset COMPARTMENTS Text-mining Protein Localization Evidence Scores

One of the three major substructures of the flagellin-based flagellum; a structure consisting of a rod, a series of rings, the Mot proteins, the switch complex and the flagellum-specific export apparatus. The rings anchor the flagellum to the cytoplasmic membrane (MS ring), the peptidoglycan (P ring) and the outer membrane (L ring). Examples of this component are found in bacteria. (Gene Ontology, GO_0009425)

Set type: cellular component
Association: protein-cellular component associations from automated text-mining of biomedical literature
Measurement: association by text-mining

Genes (8):
- SUSD4 (sushi domain containing 4)
- GPR162 (G protein-coupled receptor 162)
- KLK7 (kallikrein related peptidase 7)
- ATP12A (ATPase H+/K+ transporting non-gastric alpha2 subunit)
- ATP4A (ATPase H+/K+ transporting subunit alpha)
- FLII (FLII actin remodeling protein)
- DNAH8 (dynein axonemal heavy chain 8)
- HSPA9 (heat shock protein family A (Hsp70) member 9)
